Gene set: SMN1-SIP1-SNRP complex
Species: Homo sapiens
Database: Harmonizome dataset CORUM Protein Complexes
Link: http://mips.helmholtz-muenchen.de/genre/proj/corum/complexdetails.html?id=3118
Set type: protein complex
Association: protein-protein complex associations from curated complexes
Measurement: association by literature curation

Genes (7):
SNRPB, SNRPE, GEMIN2, SNRPD2, SNRPD1, SNRPD3, SMN1
